# nephrosclerosis

Organism: Mus musculus
Source: Mouse Genome Informatics, Mammalian Phenotype annotations of single-gene genotypes

hardening of the kidney from overgrowth, infiltration by fibrous connective tissue, and contraction of the interstitial connective tissue; often a result of renovascular diseases or chronic hypertension

Genes whose perturbation gives this phenotype (1):
- Slc19a3 (solute carrier family 19, member 3): Slc19a3<tm1Said>/Slc19a3<tm1Said> PMID:19879271

Identifier: MP:0009860
Parent terms: is a abnormal kidney morphology
